# TRIM29

Organism: Homo sapiens
Source: Harmonizome dataset Pathway Commons Protein-Protein Interactions
Set type: interacting protein
Association: protein-protein associations from low-throughput or high-throughput protein-protein interaction data
Measurement: association by data aggregation

tripartite motif containing 29. The protein encoded by this gene belongs to the TRIM protein family. It has multiple zinc finger motifs and a leucine zipper motif. It has been proposed to form homo- or heterodimers which are involved in nucleic acid binding. Thus, it may act as a transcriptional regulatory factor involved in carcinogenesis and/or differentiation. It may also function in the suppression of radiosensitivity since it is associated with ataxia telangiectasia phenotype. [provided by RefSeq, Jul 2008] (NCBI Entrez Gene Database, 23650)

Genes (596):
S100A11 KRT5 SNRNP70 POLR1A LARP4 H1-4 RFC4 NXF1 CAV1 SAFB2 CDC27 MED7 CHERP RBMX KHSRP SF3B5 SUB1 AKAP8 BUB1B BUD23 SLC1A3 HNRNPA0 RPS2 DNAJA3 RPS18
RPL26 RPS28 HNRNPU HSPD1 HNRNPA1 CSDE1 TYMP HNRNPH3 USP10 SPC25 ZC3H15 NEXN RPL19 KCTD12 SREK1 AUH RBM3 CEP70 PRKDC RPL23A PNO1 DSN1 MRPL11 TRMT112 EIF3I
RPL7A RPL23 PEX19 ANXA4 RPLP2 IGF2BP2 SRP9 RPL38 NUF2 FHL2 MOGS SF3A2 MYPN HNRNPL RPL27A EFTUD2 PRICKLE3 KRT6A CELF1 ERH MRPS35 AHNAK TUBA1A MTREX GNB2
U2SURP H1-2 EIF3E BUB1 ATP2A2 NSL1 SP100 HSPB1 RPL21 RPS23 GEMIN5 SVIL EIF3C ATP5F1B RPS3A SRSF6 IGF2BP3 DDX54 YWHAQ TFAM CPSF2 POLR2C MRPS23 ATP5F1C CDKN1B
DHX15 RPS13 DAP3 EIF4G1 CTNND1 TARDBP SPC24 LAD1 RPS24 POLR2E CBL UBB ACLY CBX3 PPP1CA HEXIM1 MRPS11 MID2 GNAI2 HTATSF1 FBL POLR3C ZFP91 GNB1 DARS2
DDX47 EFNB1 RTRAF SRSF1 MLH1 EHHADH H2BC7 EIF2S1 PPP1R12A CCNO RPS6 MAPKAPK2 SNRPD2 TRMT6 G3BP2 CDK17 RPS4X SF3A3 NAA38 HNRNPA1L2 RPS29 CCDC88C PDLIM7 RPS7 IKBKG
DBR1 SPRR2A HNRNPAB DHX9 CKS2 SLC3A2 EIF2B3 HNRNPR SSB ANXA2 STAT3 HPSE SYMPK TJP1 H4C6 LIN7C CA2 GSK3B TIAL1 PNPLA6 PARP1 LDHA NDC80 RPL31 SPECC1
HMGB2 PTBP3 LSG1 TMOD3 IDE SSBP1 PUF60 KARS1 CNBP CDCP1 TUBB ATXN10 TAX1BP3 QARS RTCB EPB41L1 SPATS2L PHGDH SLIRP TUFM KNL1 RPS8 POLR2A PTBP1 PPP1R10
IARS1 LSM7 SLC25A5 XRN2 MTDH DAZAP1 HSD17B4 EXOSC5 BSG TAF15 SF3B3 HNRNPA3 CSE1L CIRBP DVL2 EIF3L UBE2I PRMT1 CTNNA1 EIF4A1 RPS9 NOP16 MPG DDX6 MRPS31
PRPF8 TSGA10 CPS1 MRPS14 ILF2 RPS26 SHMT2 PXN HNRNPF SRSF3 S100A10 EZR POLR2B STRAP RPS15A SKP1 CDC25C ILF3 PRPF19 HNRNPK RBM26 HSP90AB1 MED1 MCM3 U2AF1
EEF1E1 GTF2E1 PES1 MCM5 HDLBP NUFIP2 KIF24 C19orf53 TRIM25 NELFB FBXL19 RBM39 RPS3 RPS14 MRPS18C FBF1 HNRNPC DDX3X DMRT1 HSPA9 NUSAP1 RPL27 EIF2S3 RARS2 PTCD3
RBM42 SNAPC1 RPL17 THRAP3 EPHB4 COLGALT1 MRPS34 SERPINB5 SNRNP200 ATP5F1D SEPTIN7 PRPF3 RPP38 DDX17 CAPRIN1 CPSF6 EXOSC4 PRPF4 LSM14A TRIM11 ELAVL1 CAPZA2 PPIL4 FUS SUPT5H
PABPC1 ATAD3A PRKCA TDRD5 DDX46 SPTBN2 LARP1 MISP PTK2 TXN MGME1 YWHAE CCNB1 LARS1 GCC1 AKAP8L FIP1L1 POLD1 KHDRBS1 DNAJA1 U2AF2 NUCLEOLIN RPS25 CCNA2 ZC3HAV1
JAKMIP2 EIF3B HSPA8 MARCKS FGFBP1 HSPA1B EIF4B TRIM28 SF3A1 SRSF11 MAD1L1 CDC23 ASPH PSPC1 SRPRB ANXA8 PMF1 FAM120A SHOX2 POLR1C TMEM109 YARS2 NAT10 YWHAZ TMPO
SNRPB2 RPS12 MRPS9 SYNCRIP FUBP3 FASTKD4 CSTF1 USP39 NSUN2 SND1 COL17A1 DIS3 GTPBP10 SART1 PKMYT1 MTHFD1 EEF1A1 AXIN1 NPM1 LZTS2 LDHB EPHA2 CDK1 G3BP1 MRPL40
SRP14 TRIM23 KRT17 PPIA RPS27 SNRPD3 DHX16 SEPTIN2 RBM14 RPS11 PLK1 CALU HNRNPUL2 CKAP4 RRP12 PLOD3 BCAR3 FASTKD2 CPT1A CPSF1 TOX4 H1-3 KAT5 LRPPRC HSPA5
HNRNPA2B1 RFC2 PCBP2 POLR1G MRPS2 PPL FXR2 LRRC59 DDX23 SNRPA1 PKP2 PRPF31 SF3B4 XRCC6 ZWINT EIF3H ARF4 PTK2B SRSF2 HCLS1 POLR2D GNB4 GOLGA2 MAP4 SGPL1
PPIG EIF4H NONO PKP3 RECQL PGK1 C1QBP EGFR HNRNPM LSM2 MCM4 SNRNP40 SMAD9 HNRNPDL TMEM214 BCAR1 RPL8 NOP14 POLDIP3 CBLB RPS17 TFB2M GATA1 EIF3A KPNB1
ATP5PO CHCHD1 RPS10 CCN1 DYNC1H1 EIF3D AIMP1 DDX56 ATP5PB HDAC9 RBM19 SERBP1 CDKN1C VIM DDX50 SHC1 ERBB2 DDX18 CCAR1 WEE1 MRPS27 ALYREF LSM6 PLEC ACTR3
GTF2I CDC42 SLC25A3 CCNB2 MARS1 POLR2I ANAPC7 H1-5 BUD31 DARS1 SFN CKS1B SRSF4 CDK5 PRRC2C PKM SF3B2 RPL32 PABPN1 EIF3K TNK2 DDX5 EIF3F IQGAP1 AAR2
MRPS18B CSTF3 FUBP1 SNRPD1 GRB2 SFPQ HNRNPH1 CDC5L MICU1 KRT1 RARS1 TRMT61A EMG1 CAMK2G DDX1 EIF2S2 ZC3H4 TP53 RPL35 RPL36A ZCCHC8 H1-10 CSTF2 EPRS1 EIF3M
MRPL48 NOP53 SEPTIN9 FOLR1 ATXN2L GVINP1 NUDT21 NARS2 MRPS28 ANXA8L1 YTHDF3 CHTF18 KPNA2 RPL24 RPL5 RPL22 YES1 LIG3 ANAPC4 CORO1C PALM2AKAP2 DKC1 GDI2 SOX15 CKAP5
EWSR1 POLD3 ANAPC2 SYNE1 SPRR2B AIMP2 EIF3G XPOT MATR3 TRIM27 PCBP1 SMARCC1 IFI16 SKP2 PRPF6 RBM15 LSM3 MRPS7 MSH2 CRYBG1 RANBP2 DNAJA2 DDX21 CHD3 API5
FMR1 XRCC5 HINT1 CPSF7 POLR2H HADHB TSLIG3B KRT14 HACD3 MRM1 SF3B1 SPRR2E NOA1 ANAPC1 SRSF5 CAVIN1 ESPL1 RSL1D1 RBM27 HNRNPD FXR1

Link: http://www.ncbi.nlm.nih.gov/gene/23650
